Simpson-Golabi-Behmel syndrome type 2
Homo sapiens, Rat Genome Database disease ontology annotations

A syndrome that has material basis in mutation in the OFD1 gene on chromosome Xp22 and is characterized by developmental delay, macrocephaly, and respiratory problems.

Identifier: DOID:0080342
Synonyms: SGBS2
Parent terms: is a X-linked recessive disease; is a syndrome; is a Multiple Abnormalities
Evidence codes: EXP inferred from experiment; IAGP association of genotype and phenotype

Genes annotated directly (1):
- OFD1 (OFD1 centriole and centriolar satellite protein): EXP from CTD; IAGP from ClinVar; IAGP from OMIM; 4 more
